Organism: Schizosaccharomyces pombe
Source: Gene Ontology annotations
Aspect: molecular function
Evidence codes: IBA biological aspect of ancestor; IEA electronic annotation

Genes annotated directly (1):
- pan5: enables, IEA; IBA

GO term: 2-dehydropantoate 2-reductase activity
Catalysis of the reaction: (R)-pantoate + NADP+ = 2-dehydropantoate + H+ + NADPH.
Identifier: GO:0008677
Parent terms: is a oxidoreductase activity, acting on the CH-OH group of donors, NAD or NADP as acceptor
